Organism: Homo sapiens
Source: Harmonizome dataset Pathway Commons Protein-Protein Interactions
Set type: interacting protein
Association: protein-protein associations from low-throughput or high-throughput protein-protein interaction data
Measurement: association by data aggregation

Genes (961):
AARS1, AASDHPPT, ABCE1, ABCF1, ACACA, ACAT1, ACLY, ACO2, ACOT13, ACP1, ACSM3, ACTB, ACTBL2, ACTC1, ACTN4, ACTR2, ACTR3, ADAMTSL4, ADSL, AFDN, AGFG1, AHCYL2, AHNAK, AIMP2, AK2,
AKAP11, AKR1C1, AKR7A2, ALDH18A1, ALDH1B1, ALDH7A1, ALDH9A1, ALDOA, ALKBH2, ALYREF, AMBRA1, ANKFY1, ANKHD1, ANKRD17, ANP32B, ANXA1, ANXA2, ANXA6, AP2A1, AP2A2, AP2B1, AP2M1, AP2S1, APOBEC3C, APOE,
APRT, ARAP1, ARCN1, ARF1, ARF5, ARF6, ARHGEF1, ARL2, ARPC3, ARPC4, ASNS, ATAD3A, ATG7, ATP5F1A, ATP5F1B, ATP5F1C, ATP5ME, ATP5PO, ATP6V1B2, ATXN2L, BAG2, BAG6, BLVRB, BMP2K, BMS1,
BOLA2, BRIX1, BROX, BUB3, BYSL, BZW2, C11orf58, C1QBP, C8orf33, CACYBP, CAD, CAND1, CAP1, CAPN1, CAPNS1, CAPRIN1, CAPZA1, CAPZB, CBL, CBR1, CBX3, CCAR1, CCDC124, CCNA2, CCT2,
CCT3, CCT4, CCT5, CCT6A, CCT7, CCT8, CD2AP, CD4, CDC5L, CDK1, CDK3, CELF2, CFL1, CHCHD3, CHD4, CHEK1, CHLSN, CHMP2A, CHMP4B, CIRBP, CKAP5, CLIC1, CLIC2, CLIC5, CLNS1A,
CLTA, CLTB, CLTC, CNBP, CNN2, CNN3, CNOT1, COASY, COMT, COPA, COPB1, COPE, CORO1B, CORO1C, CPNE1, CPSF6, CPSF7, CRKL, CSE1L, CSNK1A1, CSNK1A1L, CSNK2A1, CSNK2B, CTSD, CTSH,
CTTN, CWC15, CYCS, DAB2, DARS1, DAZAP1, DBN1, DCAF1, DCAF11, DCAF17, DCAF5, DDA1, DDB1, DDB2, DDOST, DDX1, DDX17, DDX18, DDX21, DDX24, DDX39B, DDX3X, DDX42, DDX47, DDX5,
DDX50, DDX6, DECR1, DEPDC7, DHRS2, DHX15, DHX16, DHX30, DHX9, DIAPH1, DICER1, DIMT1, DLD, DMWD, DNAJB1, DNAJC7, DNAJC9, DNM2, DNMT1, DRG1, DYNC1H1, EBNA1BP2, ECHS1, ECPAS, EDC4,
EEF1B2, EEF1D, EEF2, EFTUD2, EIF2AK2, EIF2S1, EIF2S3, EIF3A, EIF3B, EIF3C, EIF3D, EIF3E, EIF3F, EIF3I, EIF3K, EIF3L, EIF3M, EIF4A1, EIF4A2, EIF4A3, EIF4E, EIF4G1, EIF4G2, EIF4H, EIF5,
EIF5B, EIF6, ELAVL1, EMD, EMG1, ENO1, EPB41, EPB41L3, EPN1, EPRS1, EPS15, EPS15L1, ERLIN1, ERLIN2, ESD, ESYT1, ESYT2, ETF1, ETFA, EXOSC10, EXOSC2, EXOSC3, EXOSC6, FAF1, FARSA,
FASN, FAU, FBL, FDFT1, FEN1, FERMT3, FKBP4, FLNA, FLNB, FLNC, FLOT1, FLOT2, FN1, FSCN1, FTO, FTSJ3, FUBP1, FUBP3, FUS, G3BP1, G6PD, GALE, GALK1, GANAB, GAPDH,
GAR1, GART, GCN1, GDI2, GFM1, GFM2, GLRX3, GLUD1, GMPS, GNAI2, GNAI3, GNB1, GNB1L, GNL3, GNPAT, GOLGA7, GP1BB, GPATCH4, GPHN, GPN3, GRB2, GRWD1, GSTK1, GSTO1, GSTP1,
GTF2B, GTPBP1, GTPBP4, GYS1, H1-10, H1-2, H1-3, H1-4, H1-5, H2AC1, H2AZ2, H2BC11, H2BC12, H2BC12L, H2BC13, H2BC5, H2BC7, H3-4, H3C2, H4C6, HADHA, HBA2, HBE1, HBG1, HBG2,
HBZ, HCFC1, HDAC1, HDAC2, HDGF, HEATR1, HIP1, HIP1R, HK2, HMGA1, HMGB1, HMGB2, HNF4A, HNRNPA0, HNRNPA1, HNRNPA2B1, HNRNPA3, HNRNPAB, HNRNPC, HNRNPCL1, HNRNPD, HNRNPDL, HNRNPF, HNRNPH1, HNRNPH2,
HNRNPH3, HNRNPK, HNRNPL, HNRNPM, HNRNPR, HNRNPU, HOXB9, HOXC9, HP1BP3, HSD17B10, HSP90AA1, HSP90AB1, HSPA1B, HSPA5, HSPA8, HSPA9, HSPB1, HSPD1, HSPE1, HSPG2, HSPH1, IARS1, IDH3A, IDI1, IFRD1,
IGF2BP1, IGF2BP2, IGF2BP3, IGF2R, IGHG1, ILF2, ILF3, ILK, IMMT, IMPDH2, INPPL1, INTS10, INTS13, INTS14, INTS15, IPO4, IPO5, IPO7, IQGAP1, IST1, ITGA4, ITGA5, ITGAV, ITGB1, ITSN2,
KANK2, KARS1, KCTD17, KHSRP, KIDINS220, KIF2A, KIF2C, KPNA2, KPNB1, KRT1, KRT10, KRT16, KRT18, KRT19, KRT2, KRT31, KRT5, KRT6A, KRT8, KRT9, LAP3, LARP1, LARP7, LARS1, LASP1,
LCK, LCP1, LDHA, LDHB, LGALS1, LMNA, LMNB1, LONP1, LRBA, LRPPRC, LRRC1, LRRC59, LSM12, LSM3, LTA4H, LYAR, LYPLA1, LYPLA2, MACF1, MACROD1, MACROH2A1, MAP4, MAPK1, MAPRE1, MARS1,
MATR3, MBNL1, MCM2, MCM3, MCM4, MCM5, MCM6, MCM7, MDH2, MDN1, MEMO1, MEPCE, MICU1, MIF, MME, MOV10, MPP1, MRPL13, MRPL15, MRPL19, MRPL41, MRPL43, MRPL44, MRPL58, MRPL9,
MRPS11, MRPS16, MRPS21, MRPS23, MRPS28, MRPS31, MRPS34, MRPS6, MRTO4, MSI2, MSN, MTHFD1, MTREX, MYBBP1A, MYH10, MYH9, MYL12A, MYL12B, MYL4, MYL6, MYO18A, NAA15, NAA38, NACA, NAMPT,
NANS, NAPA, NAPG, NARS1, NAT10, NCBP1, NDUFA2, NDUFA5, NDUFA9, NDUFS1, NDUFS3, NDUFV2, NECAP2, NEDD8, NHP2, NOC3L, NONO, NOP2, NOP53, NOP56, NOP58, NPM1, NQO1, NRBF2, NRDC,
NRF1, NSUN2, NTPCR, NUCLEOLIN, NUDC, NUDT21, NUP155, NUP188, NUP205, NUP210, NUP214, NUP93, OLA1, PA2G4, PABPC1, PABPC4, PAFAH1B2, PAFAH1B3, PAICS, PARK7, PARP1, PCBP1, PCBP2, PCM1, PCMT1,
PCNA, PDAP1, PDCD10, PDCD2L, PDCD5, PDCD6, PDCD6IP, PDHA1, PDHB, PDIA6, PDLIM5, PELP1, PES1, PEX5, PFDN2, PFKL, PFKP, PFN1, PGAM5, PGK1, PHB1, PHB2, PHF5A, PHGDH, PI4KA,
PICALM, PIK3R2, PIN1, PKM, PLEC, PLOD2, PLS3, PMVK, PNP, POLDIP3, POLR1C, POLR2C, POLR2G, POLRMT, PPA1, PPIA, PPID, PPIH, PPIL1, PPM1G, PPP1CA, PPP1CB, PPP1CC, PPP2CA, PPP2R1A,
PPP2R2C, PPP2R2D, PPT1, PRDX1, PRDX2, PRDX3, PRDX6, PRKAA1, PRKCB, PRKDC, PRKRA, PRMT1, PRMT5, PRPF19, PRPF3, PRPF31, PRPF4, PRPF8, PRPS2, PRRC2C, PSIP1, PSMA1, PSMA2, PSMA3, PSMA4,
PSMA5, PSMA6, PSMA7, PSMB1, PSMB2, PSMB3, PSMB5, PSMB6, PSMC5, PSMC6, PSMD11, PSMD12, PSMD13, PSMD2, PSMD3, PSMD9, PSME3, PSME3IP1, PSMG1, PSMG2, PTBP1, PTGES3, PTPN11, PTPN23, PUF60,
PUM1, PURA, PWP2, PYCR1, PYCR2, QARS, QKI, RAB10, RAB11B, RAB35, RAB5C, RAB7A, RAC1, RAC2, RACK1, RAD54L2, RAE1, RALY, RAN, RANBP1, RANBP3, RANGAP1, RAP1B, RAP2B, RARS1,
RAVER1, RBBP4, RBM12, RBM14, RBM3, RBM39, RBM4, RBMX, RCC1, RCC2, RFC1, RFC4, RFC5, RNF138, RNH1, RPA1, RPA2, RPL10, RPL10A, RPL11, RPL12, RPL13, RPL13A, RPL14, RPL15,
RPL17, RPL18, RPL18A, RPL19, RPL21, RPL22, RPL23, RPL23A, RPL24, RPL26, RPL27A, RPL28, RPL29, RPL3, RPL30, RPL31, RPL32, RPL34, RPL35, RPL35A, RPL36, RPL38, RPL4, RPL5, RPL6,
RPL7, RPL7A, RPL8, RPLP0, RPLP1, RPLP2, RPN1, RPS10, RPS11, RPS12, RPS13, RPS14, RPS15, RPS15A, RPS16, RPS18, RPS19, RPS2, RPS20, RPS21, RPS23, RPS24, RPS25, RPS26, RPS27,
RPS28, RPS3, RPS3A, RPS4X, RPS5, RPS6, RPS7, RPS8, RPS9, RPSA, RRBP1, RRP1B, RSL1D1, RSU1, RTCB, RTRAF, RUVBL2, S100A7, S100A8, SAR1A, SAR1B, SARS1, SART1, SART3, SCAP,
SCRIB, SDCBP, SDE2, SDHA, SDHB, SEC22B, SEC23B, SEC24C, SEC31A, SEC61B, SEPTIN11, SEPTIN2, SEPTIN7, SEPTIN9, SET, SF1, SF3A3, SF3B1, SF3B3, SFPQ, SHMT2, SIPA1, SLC25A1, SLC25A3, SLC25A5,
SLC2A1, SLC3A2, SLC5A3, SLIRP, SLX1B, SLX4, SMAP2, SMARCA4, SMARCA5, SMC3, SMCHD1, SNAP23, SNAP29, SND1, SNRNP200, SNRNP70, SNRPA, SNRPA1, SNRPB, SNRPD1, SNRPD2, SNRPD3, SNRPE, SNRPF, SNU13,
SNX3, SPTBN1, SRI, SRM, SRP14, SRP9, SRPK1, SRSF1, SRSF2, SRSF3, SRSF5, SRSF6, SRSF7, SRSF9, SSB, SSBP1, SSR1, SSRP1, ST13, STAT5B, STAU1, STAU2, STIP1, STMN1, STOM,
STON2, STRAP, STX4, STXBP3, SUB1, SUMO2, SUMO3, SUPT16H, SUPT5H, SWAP70, SYK, SYNCRIP, TAGLN2, TALDO1, TARBP2, TARDBP, TARS1, TBC1D15, TBC1D4, TCERG1, TCOF1, TCP1, TFAM, TFRC, TGM2,
THOC2, TIAL1, TK1, TKT, TLN1, TMPO, TNPO1, TOLLIP, TOMM34, TOP1, TOP2A, TPM3, TPR, TRAP1, TRAPPC3, TRIM28, TSR1, TTC9C, TTLL12, TUBA1A, TUBB, TUBB4B, TUBB6, TUFM, TXN,
TYMS, U2AF1, U2AF2, UBA5, UBAP2L, UBB, UBC, UBE2L3, UBE2M, UBE2N, UBE2NL, UBE2O, UBL5, UBR4, UBR5, UCK2, UGP2, UPF1, USP15, USP39, USP8, UTP18, VAMP8, VAPA, VARS1,
VASP, VCAM1, VCL, VCP, VDAC1, VDAC2, VDAC3, VIM, VPS26A, VPS28, VPS35, VTA1, WARS1, WDR36, WDR5, WDTC1, XPO1, XPO5, XRCC5, XRCC6, XRN2, YARS1, YBX1, YES1, YTHDF2,
YWHAB, YWHAE, YWHAG, YWHAH, YWHAQ, YWHAZ, ZC3HAV1, ZNF282, ZNF346, ZW10, ZYX

Gene list: FARSB
phenylalanyl-tRNA synthetase, beta subunit. This gene encodes a highly conserved enzyme that belongs to the aminoacyl-tRNA synthetase class IIc subfamily. This enzyme comprises the regulatory beta subunits that form a tetramer with two catalytic alpha subunits. In the presence of ATP, this tetramer is responsible for attaching L-phenylalanine to the terminal adenosine of the appropriate tRNA. A pseudogene located on chromosome 10 has been identified. Alternative splicing results in multiple transcript variants. [provided by RefSeq, Jan 2015] (NCBI Entrez Gene Database, 10056)
Link: http://www.ncbi.nlm.nih.gov/gene/10056
